juvenile neuronal ceroid lipofuscinosis 5
Homo sapiens, GenCC gene-disease validity submissions

Identifier: MONDO:0979349

Genes (1):
- CLN5 (CLN5 lysosomal BMP synthase): supportive (autosomal recessive, Orphanet) PMID:2412666 PMID:34684815
